histone H3K9me2 methyltransferase activity (GO:0140947)
Mus musculus, miEAA, GO Annotations indirect mature

microRNAs (4):
- mmu-miR-10a-5p
- mmu-miR-10b-5p
- mmu-miR-125b-5p
- mmu-miR-466l-3p
